negative regulation of monoatomic ion transport
Danio rerio, Gene Ontology annotations

Any process that stops, prevents, or reduces the frequency, rate or extent of the directed movement of charged atoms or small charged molecules into, out of or within a cell, or between cells, by means of some agent such as a transporter or pore.

Identifier: GO:0043271
Synonyms: down regulation of ion transport; down-regulation of ion transport; downregulation of ion transport
Parent terms: is a regulation of monoatomic ion transport; is a negative regulation of transport
Regulates: negatively regulates monoatomic ion transport
Child terms with annotated genes: negative regulation of sodium ion transport (3); negative regulation of calcium ion transport (2)
Aspect: biological process
Evidence codes: IEA electronic annotation

Genes annotated directly (1):
- nos1 (nitric oxide synthase 1 (neuronal)): involved in, IEA

Further genes annotated to more specific terms (5):
nedd4l, plcb3, pln1, wnk3, wnk4a
